# amylin receptor activity

Organism: Mus musculus
Source: Gene Ontology annotations
Aspect: molecular function
Evidence codes: IEA electronic annotation; ISO sequence orthology

Combining with amylin to initiate a change in cell activity.

Genes annotated directly (3):
- Ramp3 (receptor (calcitonin) activity modifying protein 3): enables, IEA; ISO
- Ramp1 (receptor (calcitonin) activity modifying protein 1): enables, ISO
- Calcr (calcitonin receptor): enables, IEA; ISO

Identifier: GO:0097643
Parent terms: is a calcitonin family receptor activity
